Organism: Homo sapiens
Source: miEAA, NPInter mature

microRNAs (80):
hsa-miR-100-3p, hsa-miR-103a-2-5p, hsa-miR-106a-3p, hsa-miR-1257, hsa-miR-125a-3p, hsa-miR-125b-5p, hsa-miR-1270, hsa-miR-128-3p, hsa-miR-130b-3p, hsa-miR-136-3p, hsa-miR-145-3p, hsa-miR-149-3p, hsa-miR-155-3p, hsa-miR-15b-5p, hsa-miR-1910-5p, hsa-miR-1914-3p, hsa-miR-198, hsa-miR-2117, hsa-miR-224-3p, hsa-miR-2278, hsa-miR-26a-1-3p, hsa-miR-26a-2-3p, hsa-miR-26b-3p, hsa-miR-297, hsa-miR-29a-5p,
hsa-miR-29b-2-5p, hsa-miR-3065-3p, hsa-miR-3116, hsa-miR-3138, hsa-miR-3142, hsa-miR-3149, hsa-miR-3150a-3p, hsa-miR-3190-5p, hsa-miR-3199, hsa-miR-3202, hsa-miR-328-3p, hsa-miR-335-3p, hsa-miR-338-3p, hsa-miR-362-3p, hsa-miR-376a-3p, hsa-miR-376b-3p, hsa-miR-423-5p, hsa-miR-4254, hsa-miR-4261, hsa-miR-4319, hsa-miR-4321, hsa-miR-450b-3p, hsa-miR-466, hsa-miR-485-3p, hsa-miR-500b-5p,
hsa-miR-502-3p, hsa-miR-508-3p, hsa-miR-512-3p, hsa-miR-520d-3p, hsa-miR-524-3p, hsa-miR-548b-3p, hsa-miR-548d-3p, hsa-miR-548j-5p, hsa-miR-548k, hsa-miR-548l, hsa-miR-548n, hsa-miR-548u, hsa-miR-548w, hsa-miR-567, hsa-miR-574-3p, hsa-miR-608, hsa-miR-620, hsa-miR-621, hsa-miR-637, hsa-miR-647, hsa-miR-651-5p, hsa-miR-656-3p, hsa-miR-665, hsa-miR-668-3p, hsa-miR-6884-5p,
hsa-miR-744-3p, hsa-miR-769-3p, hsa-miR-874-3p, hsa-miR-877-3p, hsa-miR-944

microRNA set: MEG3
